conditioned taste aversion (GO:0001661)
Mus musculus, miEAA, GO Annotations indirect mature

microRNAs (12):
- mmu-miR-181a-5p
- mmu-miR-34b-5p
- mmu-miR-204-5p
- mmu-miR-19b-3p
- mmu-miR-26a-5p
- mmu-miR-223-3p
- mmu-miR-448-5p
- mmu-miR-15a-5p
- mmu-miR-7b-5p
- mmu-miR-301b-3p
- mmu-miR-1958
- mmu-miR-24-3p
